flaky skin
Mus musculus, Mouse Genome Informatics, Mammalian Phenotype annotations of single-gene genotypes

shedding flakes on the skin

Identifier: MP:0001195
Parent terms: is a abnormal skin appearance

Genes whose perturbation gives this phenotype (24):
- Alo1: Alo1/Alo1<+> PMID:15854131; Alo1/Alo1 PMID:15854131
- Alo2: Alo2/Alo2 PMID:15854131; Alo2/Alo2<+> PMID:15854131
- Card14 (caspase recruitment domain family, member 14): Card14<em9Lutzy>/Card14<+> PMID:29689250; Card14<em9Lutzy>/Card14<em9Lutzy> PMID:29689250
- Cebpa (CCAAT/enhancer binding protein alpha): Cebpa<tm1Kgx>/Cebpa<tm1Kgx> PMID:8798745
- Cyp7a1 (cytochrome P450, family 7, subfamily a, polypeptide 1): Cyp7a1<tm1Rus>/Cyp7a1<tm1Rus> PMID:8663429
- Dsc1 (desmocollin 1): Dsc1<tm1Dga>/Dsc1<tm1Dga> PMID:11714727
- Ebp (EBP cholestenol delta-isomerase): Ebp<Td>/Ebp<+>
- Egfr (epidermal growth factor receptor): Egfr<tm1Rdk>/Egfr<tm1Rdk> PMID:7630400
- Errfi1 (ERBB receptor feedback inhibitor 1): Errfi1<tm1Kln>/Errfi1<tm1Kln> PMID:16648858
- Fa2h (fatty acid 2-hydroxylase): Fa2h<tm1Meck>/Fa2h<tm1Meck> PMID:21628453
- Flg (filaggrin): Flg<ft>/Flg<ft> PMID:4557539; Flg<ft>/Flg<ft> PMID:23844115
- Fras1 (Fraser extracellular matrix complex subunit 1): Fras1<rdf>/Fras1<rdf> PMID:26813283
- Hr (Hr, lysine demethylase and nuclear receptor corepressor): Hr<rhsl>/Hr<rhsl> PMID:15955095
- Il36rn (interleukin 36 receptor antagonist): Il36rn<tm1Kopf>/Il36rn<tm1Kopf> PMID:23064362
- Krt10 (keratin 10): Krt10<tm1Tmm>/Krt10<+> PMID:8603923
- Krt76 (keratin 76): Krt76<tm1a(KOMP)Wtsi>/Krt76<tm1a(KOMP)Wtsi> PMID:24721909
- Lmna (lamin A): Lmna<Dhe>/Lmna<+> PMID:20376364
- Mocs2 (molybdenum cofactor synthesis 2): Mocs2<tm1(KOMP)Vlcg>/Mocs2<tm1(KOMP)Vlcg> PMID:27138983
- Nfkbia (nuclear factor of kappa light polypeptide gene enhancer in B cells inhibitor, alpha): Nfkbia<tm1Bal>/Nfkbia<tm1Bal> PMID:7590249; Nfkbia<tm1Stw>/Nfkbia<tm1Stw> PMID:8628301
- Pou3f2 (POU domain, class 3, transcription factor 2): Pou3f2<tm1Rsd>/Pou3f2<tm1Rsd> PMID:8543156
- Scd1 (stearoyl-Coenzyme A desaturase 1): Scd1<flk>/Scd1<flk> PMID:16040962; Scd1<ab-Xyk>/Scd1<ab-Xyk> PMID:15278437; Scd1<ab-2J>/Scd1<ab-2J> PMID:10854228; 1 more
- sgl (scraggly): sgl/sgl PMID:10441736
- Spink5 (serine peptidase inhibitor, Kazal type 5): Spink5<m1Btlr>/Spink5<m1Btlr>
- Ttc7 (tetratricopeptide repeat domain 7): Ttc7<fsn>/Ttc7<fsn>
